regulation of axon guidance (GO:1902667)
Caenorhabditis elegans, WormEnrichr library GO Biological Process AutoRIF Predicted zscore

Set type: genes predicted for the term from their co-expression with genes already linked to it

Genes (200):
aat-3 acy-1 aex-3 afd-1 agr-1 ajm-1 alg-1 apa-2 apl-1 asd-2 atf-2 atgp-1 attf-4 B0198.3 bam-2 bug-1 C02B10.3 C05E11.3 C06B8.7 C11E4.6 C14A11.2 C29H12.6 C35E7.4 cbp-1 cdh-1
cdh-3 cdh-9 ceh-20 ceh-6 cfi-1 chd-7 che-3 chts-1 clc-6 clc-8 cpna-5 crb-1 ctbp-1 daf-19 daf-3 ddr-1 ddr-2 dep-1 dex-1 dgn-1 din-1 dip-2 dlg-1 dpy-21 dsh-1
dys-1 ebax-1 efn-2 egl-19 egl-30 egl-44 ephx-1 eri-12 exc-7 F10G8.8 F11D5.1 F14B4.1 F14B8.5 F25F8.1 F26F12.3 F28E10.1 F33G12.6 F38B6.6 F42C5.9 F43B10.1 F46H5.4 F47G4.4 F52G3.1 F53B3.5 F54C8.6
F54E4.3 F57A8.1 fln-2 fmi-1 fmil-1 frm-3 frm-5.1 ftt-2 gap-2 gid-2 gogo-1 gpb-1 grdn-1 hbl-1 hlb-1 hlh-30 hst-3.2 ifa-3 igcm-1 inx-1 jac-1 jmjd-3.1 jnk-1 jph-1 K09F5.6
kal-1 klc-2 kpc-1 lad-2 ldb-1 let-526 lgl-1 lin-14 lin-17 lin-59 lrch-1 lron-11 ltd-1 mab-20 madd-2 magi-1 mapk-15 max-1 mig-10 mig-15 mig-38 miz-1 myrf-2 nab-1 ncam-1
ncx-3 nlr-1 nrx-1 nsy-1 osg-1 pha-4 plx-2 pros-1 ptp-1 ptp-3 ptrn-1 R03H10.2 rga-2 rhgf-2 rig-1 rig-3 rpm-1 rrc-1 rsf-1 sad-1 sax-3 scd-1 sdn-1 sem-4 set-19
shn-1 slo-1 sma-9 snf-1 spc-1 spv-1 sup-12 sup-37 syd-1 syd-2 syd-9 syg-1 syg-2 T14B1.1 T28D6.4 tag-278 ten-1 tln-1 tmc-2 toca-1 tol-1 tsp-17 ttbk-7 ttx-1 ttyh-1
uig-1 unc-115 unc-2 unc-33 unc-36 unc-44 unc-5 unc-53 unc-6 unc-70 unc-73 unc-83 vab-3 W03G11.4 W06H8.6 Y39G10AR.11 Y43F8C.3 Y64G10A.7 Y67D8C.9 Y97E10AR.1 zag-1 zfh-2 zfp-1 ZK287.1 zoo-1
